Organism: Mus musculus
Source: DIANA-TarBase v9

Targets supported by HITS-CLIP (1):
- S1pr3 (sphingosine-1-phosphate receptor 3)

microRNA: mmu-miR-764-5p
